Organism: Sus scrofa
Source: Gene Ontology annotations
Aspect: biological process
Evidence codes: IEA electronic annotation; ISS sequence or structural similarity

Genes annotated directly (2):
- FYN (FYN proto-oncogene, Src family tyrosine kinase): involved in, ISS; IEA
- PAFAH1B1 (platelet activating factor acetylhydrolase 1b regulatory subunit 1): involved in, IEA; ISS

GO term: reelin-mediated signaling pathway
The series of molecular signals initiated by the binding of reelin (a secreted glycoprotein) to a receptor on the surface of a target cell, and ending with the regulation of a downstream cellular process, e.g. transcription.
Identifier: GO:0038026
Synonyms: reeler-mediated signaling pathway; reelin-mediated signal transduction pathway; reelin-mediated signalling pathway
Parent terms: is a cell surface receptor signaling pathway
